# apoptotic process (GO:0006915)

Organism: Mus musculus
Source: miEAA, GO Annotations indirect mature

microRNAs (303):
mmu-miR-5124a, mmu-miR-106b-5p, mmu-miR-448-3p, mmu-miR-466e-5p, mmu-miR-1930-5p, mmu-miR-541-5p, mmu-miR-342-3p, mmu-miR-10b-5p, mmu-miR-1903, mmu-miR-3473d, mmu-miR-380-3p, mmu-miR-760-3p, mmu-miR-17-3p, mmu-miR-9-5p, mmu-miR-683, mmu-miR-466m-3p, mmu-miR-544-5p, mmu-miR-590-3p, mmu-miR-297a-5p, mmu-miR-23a-3p, mmu-miR-146a-5p, mmu-miR-34a-5p, mmu-miR-190a-5p, mmu-miR-465b-5p, mmu-miR-505-5p,
mmu-miR-212-3p, mmu-miR-106a-5p, mmu-miR-125a-3p, mmu-miR-210-3p, mmu-miR-23a-5p, mmu-miR-3066-5p, mmu-miR-499-5p, mmu-miR-99b-5p, mmu-miR-20b-5p, mmu-miR-1251-5p, mmu-miR-125b-1-3p, mmu-miR-466a-3p, mmu-miR-539-3p, mmu-miR-155-5p, mmu-miR-466l-3p, mmu-miR-329-3p, mmu-miR-34a-3p, mmu-miR-7a-5p, mmu-miR-143-5p, mmu-miR-369-3p, mmu-miR-181c-3p, mmu-miR-669h-3p, mmu-miR-10a-5p, mmu-miR-196a-5p, mmu-miR-1895,
mmu-miR-100-5p, mmu-miR-320-3p, mmu-miR-204-5p, mmu-miR-23b-3p, mmu-miR-3097-3p, mmu-miR-296-3p, mmu-miR-129-5p, mmu-miR-434-3p, mmu-miR-486a-5p, mmu-miR-467f, mmu-miR-466d-5p, mmu-miR-3102-5p, mmu-let-7b-5p, mmu-miR-876-5p, mmu-miR-1946a, mmu-miR-497a-5p, mmu-miR-3474, mmu-miR-214-3p, mmu-miR-1933-3p, mmu-miR-1224-5p, mmu-miR-486b-5p, mmu-miR-202-5p, mmu-miR-466a-5p, mmu-miR-338-3p, mmu-miR-324-5p,
mmu-miR-1264-3p, mmu-miR-509-5p, mmu-miR-669m-5p, mmu-miR-1843a-5p, mmu-miR-429-3p, mmu-miR-335-3p, mmu-miR-99a-5p, mmu-miR-466o-3p, mmu-miR-24-3p, mmu-miR-335-5p, mmu-miR-221-3p, mmu-miR-503-5p, mmu-miR-466l-5p, mmu-miR-465a-5p, mmu-miR-3065-5p, mmu-miR-20a-5p, mmu-miR-1927, mmu-miR-489-3p, mmu-miR-466i-3p, mmu-miR-103-3p, mmu-miR-466c-3p, mmu-miR-539-5p, mmu-miR-669m-3p, mmu-miR-741-3p, mmu-miR-687,
mmu-miR-124-3p, mmu-miR-140-5p, mmu-miR-181a-5p, mmu-miR-363-3p, mmu-miR-1943-5p, mmu-miR-546, mmu-miR-301b-3p, mmu-miR-466m-5p, mmu-miR-511-3p, mmu-miR-449a-5p, mmu-miR-22-3p, mmu-miR-187-3p, mmu-miR-466k, mmu-miR-466p-3p, mmu-miR-125b-5p, mmu-miR-1907, mmu-miR-144-3p, mmu-miR-101b-3p, mmu-miR-5127, mmu-miR-490-5p, mmu-miR-129-1-3p, mmu-miR-22-5p, mmu-miR-467a-5p, mmu-miR-5107-5p, mmu-miR-92a-3p,
mmu-miR-142a-3p, mmu-miR-138-5p, mmu-miR-504-5p, mmu-miR-381-3p, mmu-miR-3075-5p, mmu-miR-339-5p, mmu-miR-453, mmu-miR-495-3p, mmu-miR-3073a-5p, mmu-miR-195a-5p, mmu-miR-149-5p, mmu-miR-3098-3p, mmu-miR-377-3p, mmu-miR-760-5p, mmu-miR-3105-3p, mmu-miR-1187, mmu-miR-674-5p, mmu-miR-1b-5p, mmu-miR-125a-5p, mmu-miR-466j, mmu-miR-694, mmu-miR-5125, mmu-miR-686, mmu-miR-146a-3p, mmu-miR-3089-5p,
mmu-miR-146b-5p, mmu-miR-326-3p, mmu-miR-468-3p, mmu-miR-3079-5p, mmu-miR-343, mmu-miR-3085-3p, mmu-miR-3471, mmu-miR-27a-3p, mmu-miR-206-3p, mmu-miR-802-5p, mmu-miR-200c-3p, mmu-miR-21a-5p, mmu-miR-362-5p, mmu-miR-301a-3p, mmu-miR-466d-3p, mmu-miR-202-3p, mmu-miR-200b-3p, mmu-miR-3095-5p, mmu-miR-5101, mmu-miR-3059-5p, mmu-miR-3093-5p, mmu-miR-199a-5p, mmu-miR-3971, mmu-miR-223-3p, mmu-miR-196b-5p,
mmu-miR-1192, mmu-miR-34c-5p, mmu-miR-1948-3p, mmu-miR-466f-3p, mmu-miR-3473c, mmu-miR-5135, mmu-miR-7b-5p, mmu-miR-122-5p, mmu-miR-433-3p, mmu-miR-669k-3p, mmu-miR-133a-3p, mmu-miR-1195, mmu-miR-3110-5p, mmu-miR-134-5p, mmu-miR-297b-3p, mmu-miR-465c-5p, mmu-miR-1199-5p, mmu-miR-338-5p, mmu-miR-27a-5p, mmu-miR-210-5p, mmu-miR-128-3p, mmu-miR-101a-3p, mmu-miR-181b-5p, mmu-miR-466h-3p, mmu-miR-466b-3p,
mmu-miR-590-5p, mmu-miR-758-3p, mmu-miR-30c-5p, mmu-miR-31-5p, mmu-miR-451a, mmu-miR-467g, mmu-miR-292a-5p, mmu-miR-1191a, mmu-miR-675-3p, mmu-miR-466q, mmu-miR-3105-5p, mmu-miR-297c-5p, mmu-miR-17-5p, mmu-miR-3963, mmu-miR-154-5p, mmu-miR-124-5p, mmu-miR-298-5p, mmu-miR-130b-3p, mmu-miR-16-5p, mmu-miR-15a-5p, mmu-miR-466n-5p, mmu-miR-1a-3p, mmu-miR-19a-3p, mmu-miR-1896, mmu-miR-141-3p,
mmu-miR-208a-5p, mmu-miR-15b-5p, mmu-miR-324-3p, mmu-miR-145a-5p, mmu-miR-107-3p, mmu-miR-151-5p, mmu-miR-1946b, mmu-miR-302c-3p, mmu-miR-339-3p, mmu-miR-363-5p, mmu-miR-470-5p, mmu-miR-3087-3p, mmu-miR-126a-3p, mmu-miR-297b-5p, mmu-miR-5116, mmu-miR-3102-3p, mmu-miR-26a-5p, mmu-miR-346-5p, mmu-miR-410-3p, mmu-miR-29b-3p, mmu-miR-129-2-3p, mmu-miR-1194, mmu-miR-466i-5p, mmu-miR-19b-3p, mmu-miR-126a-5p,
mmu-miR-717, mmu-miR-132-3p, mmu-miR-669i, mmu-miR-290a-5p, mmu-miR-5119, mmu-miR-1904, mmu-miR-351-5p, mmu-miR-1969, mmu-miR-34b-5p, mmu-miR-374b-5p, mmu-miR-30a-5p, mmu-miR-669j, mmu-miR-340-5p, mmu-miR-669f-3p, mmu-miR-139-5p, mmu-miR-142a-5p, mmu-miR-466p-5p, mmu-miR-296-5p, mmu-miR-203-3p, mmu-miR-3082-5p, mmu-miR-466n-3p, mmu-miR-136-5p, mmu-miR-466h-5p, mmu-miR-3061-3p, mmu-miR-665-3p,
mmu-miR-185-5p, mmu-miR-3109-3p, mmu-miR-344f-3p, mmu-miR-222-3p, mmu-miR-664-3p, mmu-miR-150-5p, mmu-miR-205-5p, mmu-miR-1942, mmu-miR-466e-3p, mmu-miR-425-5p, mmu-miR-322-5p, mmu-miR-882, mmu-miR-511-5p, mmu-miR-93-5p, mmu-miR-384-3p, mmu-miR-709, mmu-miR-712-5p, mmu-miR-3076-5p, mmu-miR-3473a, mmu-miR-344d-3p, mmu-miR-344e-3p, mmu-miR-1198-5p, mmu-miR-30e-5p, mmu-miR-130a-3p, mmu-miR-3064-5p,
mmu-miR-362-3p, mmu-miR-706, mmu-miR-137-3p
